# Endothelial cell, Artery

Organism: Mus musculus
Source: CellMarker 2.0
Tissue: Artery
Condition: normal

Marker genes (24):
- Nt5c3 (5'-nucleotidase, cytosolic III): experiment (PMID 32059779)
- Pecam1 (platelet/endothelial cell adhesion molecule 1): experiment (PMID 31883835)
- Igfbp5 (insulin-like growth factor binding protein 5): experiment (PMID 31883835)
- Hey1 (hairy/enhancer-of-split related with YRPW motif 1): experiment (PMID 35021856); review (PMID 30427276)
- Notch1 (notch 1): review (PMID 30427276)
- Fabp4 (fatty acid binding protein 4, adipocyte): experiment (PMID 31883835)
- Mecom (MDS1 and EVI1 complex locus): experiment (PMID 35021856)
- Bmx (BMX non-receptor tyrosine kinase): experiment (PMID 30912746)
- Stmn2 (stathmin-like 2): experiment (PMID 35222420)
- Sema3g (sema domain, immunoglobulin domain (Ig), short basic domain, secreted, (semaphorin) 3G): experiment (PMID 30912746)
- Mnrn1: experiment (PMID 31883835)
- Efnb2 (ephrin B2): experiment (PMID 30912746, 35085231); review (PMID 30427276)
- Emcn (endomucin): experiment (PMID 33547080)
- Nrp1 (neuropilin 1): review (PMID 30427276)
- Gm5127 (predicted gene 5127): experiment (PMID 34474596)
- Alpl (alkaline phosphatase, liver/bone/kidney): experiment (PMID 32059779)
- Gja4 (gap junction protein, alpha 4): experiment (PMID 34133923, 35021856)
- Notch4 (notch 4): review (PMID 30427276)
- Gja5 (gap junction protein, alpha 5): experiment (PMID 34133923)
- Cxcl12 (C-X-C motif chemokine ligand 12): experiment (PMID 34133923)
- Nos3 (nitric oxide synthase 3, endothelial cell): experiment (PMID 33547080)
- Cdh5 (cadherin 5): experiment (PMID 33547080)
- Ephb4 (Eph receptor B4): experiment (PMID 35085231)
- Vcam1 (vascular cell adhesion molecule 1): experiment (PMID 32962412)

Cell Ontology: CL:0000115
Papers: Single-cell expression profiling reveals dynamic flux of cardiac stromal, vascular and immune cells in health and injury. eLife 2019 (PMID 30912746) | Tumor vessel co-option probed by single-cell analysis. Cell reports 2021 (PMID 34133923) | Role of Venous Endothelial Cells in Developmental and Pathologic Angiogenesis. Circulation 2021 (PMID 34474596) | Colon stroma mediates an inflammation-driven fibroblastic response controlling matrix remodeling and healing. PLoS biology 2022 (PMID 35085231) | Arterial Sca1 + Vascular Stem Cells Generate De Novo Smooth Muscle for Artery Repair and Regeneration. Cell stem cell 2019 (PMID 31883835) | Single-Cell Transcriptome Atlas of Murine Endothelial Cells. Cell 2020 (PMID 32059779) | Nitric oxide prevents aortic valve calcification by S-nitrosylation of USP9X to activate NOTCH signaling. Science advances 2021 (PMID 33547080) | Single-Cell Genomics Reveals a Novel Cell State During Smooth Muscle Cell Phenotypic Switching and Potential Therapeutic Targets for Atherosclerosis in Mouse and Human. Circulation 2020 (PMID 32962412)
